Organism: Mus musculus
Source: Mouse Genome Informatics, Mammalian Phenotype annotations of single-gene genotypes

Genes whose perturbation gives this phenotype (5):
- Mir196a-1 (microRNA 196a-1): Mir196a-1<tm1.1Wtsi>/Mir196a-1<tm1.1Wtsi> PMID:26283362
- Mir196a-2 (microRNA 196a-2): Mir196a-2<tm1.1Wtsi>/Mir196a-2<tm1.1Wtsi> PMID:26283362
- Mecom (MDS1 and EVI1 complex locus): Mecom<tm1Aspe>/Mecom<tm1Aspe> PMID:24316420
- Bmp5 (bone morphogenetic protein 5): Bmp5<se>/Bmp5<se> PMID:7710253
- Mir196b (microRNA 196b): Mir196b<tm1.1Wtsi>/Mir196b<tm1.1Wtsi> PMID:26283362

Phenotype: abnormal sacrum morphology
any structural anomaly of the segment of the vertebral column that is formed by the fusion of five sacral vertebrae in adult humans and tailless primates
Identifier: MP:0010113
Synonyms: abnormal vertebra magna morphology
Parent terms: is a abnormal vertebral column morphology
